Sleep Initiation and Maintenance Disorders
Homo sapiens, DisGeNET, all sources

UMLS: C0021603
Class: Disease or Syndrome

Score 0.3 or more (4):
- MEIS1 (Meis homeobox 1)
- ADORA2A (adenosine A2a receptor)
- GABRB3 (gamma-aminobutyric acid type A receptor subunit beta3)
- LMX1B (LIM homeobox transcription factor 1 beta)

Score 0.1 to 0.3 (11):
CACNA1D, NTF3, PRKDC, RFX3, DELEC1, WDR17, ENPP6, SCFD2, ANO6, WDR27, LINC00989
